# FAM50A

Organism: Homo sapiens
Source: miEAA, miRTarBase mature

microRNAs (2):
- hsa-miR-193b-3p
- hsa-miR-93-3p
